subcortical band heterotopia
Mus musculus, Alliance of Genome Resources disease annotations

A congenital nervous system abnormality characterized by migration of neurons to ectopic locations in the brain where the neurons form areas that appear as band-like clusters of white tissue underneath the gray tissue of the cerebral cortex.

Identifier: DOID:0111169
Synonyms: band heterotopia; band heterotopia of brain; BH; bilateral subcortical heterotopia; DC syndrome; double cortex
Parent terms: is a congenital nervous system abnormality
Evidence codes: IEA electronic annotation; TAS traceable author statement

Associated genes (3):
- Dcx (doublecortin): implicated via orthology, IEA based on DCX (Hsa), Dcx (Rno)
- Eml1 (echinoderm microtubule associated protein like 1): implicated, TAS (Eml1<tvrm360>) PMID:32221352; TAS (Eml1<tm1.2Ics>) PMID:31173351 | implicated via orthology, IEA based on EML1 (Hsa), Eml1 (Rno)
- Wdr75 (WD repeat domain 75): implicated via orthology, IEA based on NAN1 (Sce)
